Disease: cryptorchidism
Species: Danio rerio
Database: Alliance of Genome Resources disease annotations
Description: A developmental defect in which a TESTIS or both TESTES failed to descend from high in the ABDOMEN to the bottom of the SCROTUM. Testicular descent is essential to normal SPERMATOGENESIS which requires temperature lower than the BODY TEMPERATURE. Cryptorchidism can be subclassified by the location of the maldescended testis.
Identifier: DOID:11383
Synonyms: Abdominal Cryptorchidism; Bilateral Cryptorchidism; Cryptorchidism, Unilateral Or Bilateral; Cryptorchism; Inguinal Cryptorchidism; Undescended Testes
Parent terms: is a disorder of sexual development; is a testicular disease
Child terms with annotated genes: 3MC syndrome 2 (1); frontonasal dysplasia 2 (2)
Evidence codes: IEA electronic annotation

Associated genes (30):
- alp3 (alkaline phosphatase 3): implicated via orthology, IEA based on PHO8 (Sce)
- alpi.1 (alkaline phosphatase, intestinal, tandem duplicate 1): implicated via orthology, IEA based on PHO8 (Sce)
- alpi.2 (alkaline phosphatase, intestinal, tandem duplicate 2): implicated via orthology, IEA based on PHO8 (Sce)
- anxa5a (annexin A5a): marker via orthology, IEA based on Anxa5 (Rno)
- anxa5b (annexin A5b): marker via orthology, IEA based on Anxa5 (Rno)
- ar (androgen receptor): implicated via orthology, IEA based on AR (Hsa)
- casp3a (caspase 3, apoptosis-related cysteine peptidase a): marker via orthology, IEA based on Casp3 (Rno)
- casp3b (caspase 3, apoptosis-related cysteine peptidase b): marker via orthology, IEA based on Casp3 (Rno)
- esr1 (estrogen receptor 1): marker via orthology, IEA based on Esr1 (Rno)
- fas (Fas cell surface death receptor): marker via orthology, IEA based on Fas (Rno)
- gata4 (GATA binding protein 4): implicated via orthology, IEA based on GATA4 (Hsa)
- gfer (growth factor, augmenter of liver regeneration (ERV1 homolog, S. cerevisiae)): marker via orthology, IEA based on Gfer (Rno)
- hoxd13a (homeobox D13a): implicated via orthology, IEA based on HOXD13 (Hsa)
- htra2-10 (HtrA serine peptidase 2-10): marker via orthology, IEA based on Htra2 (Rno)
- htra2-14 (HtrA serine peptidase 2-14): marker via orthology, IEA based on Htra2 (Rno)
- htra2-3 (HtrA serine peptidase 2-3): marker via orthology, IEA based on Htra2 (Rno)
- htra2-4 (HtrA serine peptidase 2-4): marker via orthology, IEA based on Htra2 (Rno)
- htra2-6 (HtrA serine peptidase 2-6): marker via orthology, IEA based on Htra2 (Rno)
- htra2-7 (HtrA serine peptidase 2-7): marker via orthology, IEA based on Htra2 (Rno)
- igf1ra (insulin like growth factor 1a receptor): marker via orthology, IEA based on Igf1r (Rno)
- igf1rb (insulin like growth factor 1b receptor): marker via orthology, IEA based on Igf1r (Rno)
- insl3 (insulin like 3): implicated via orthology, IEA based on INSL3 (Hsa), Insl3 (Mmu)
- kdm5a (lysine demethylase 5A): marker via orthology, IEA based on Kdm5a (Rno)
- ngfa (nerve growth factor a (beta polypeptide)): marker via orthology, IEA based on Ngf (Rno)
- ngfb (nerve growth factor b (beta polypeptide)): marker via orthology, IEA based on Ngf (Rno)
- rxfp2a (relaxin family peptide receptor 2a): implicated via orthology, IEA based on RXFP2 (Hsa)
- rxfp2b (relaxin family peptide receptor 2b): implicated via orthology, IEA based on RXFP2 (Hsa)
- si:busm1-sl7.7 (si:busm1-sl7.7): marker via orthology, IEA based on Htra2 (Rno)
- si:dkey-10b15.8 (si:dkey-10b15.8): marker via orthology, IEA based on Htra2 (Rno)
- syne2b (spectrin repeat containing, nuclear envelope 2b): implicated via orthology, IEA based on Syne2 (Rno)

Further genes annotated to more specific terms (3):
- alx4a (ALX homeobox 4a)
- alx4b (ALX homeobox 4b)
- colec11 (collectin subfamily member 11)
